# karyomegalic interstitial nephritis

Organism: Mus musculus
Source: Rat Genome Database disease ontology annotations
Evidence codes: IAGP association of genotype and phenotype; ISO sequence orthology

An interstitial nephritis characterized by nephritis, interstitial fibrosis, and enlarged and atypical tubular epithelial cell nuclei that has material basis in homozygous or compound heterozygous mutation in the FAN1 gene on chromosome 15q13.3.

Genes annotated directly (1):
- Fan1 (FANCD2/FANCI-associated nuclease 1): IAGP from MouseDO; ISO from OMIM; ISO from ClinVar PMID:16199547

Identifier: DOID:0060911
Synonyms: FAN1-RELATED CONDITION; KIN; KMIN
Parent terms: is a autosomal recessive disease; is a interstitial nephritis
